MKNK1-AS1
Homo sapiens, Enrichr library lncHUB lncRNA Co-Expression

Set type: genes whose expression correlates most with the named gene across public RNA-seq samples
Resource: https://amp.pharm.mssm.edu/lnchub/

Genes (100):
C11orf21, CD33, SIRPB2, NCF4, FLT3, ATG16L2, LINGO3, NPIPB9, NPIPB4, RAB44, NAIP, ANKRD13D, RGL4, PIK3R6, MIS18BP1, SPDYE6, DOK3, NBEAL2, DENND4B, SPN, TSSK4, GRK2, SPDYE1, GFI1, USP15,
SPDYE5, WDFY2, AGAP5, MYO1F, PARVG, CSF3R, INPP5D, NPIPB3, BTBD18, SPDYE16, OGT, SSH2, MKNK1, CEP152, RGS18, NLRP3, SPDYE21, RBM33, GAB3, DPEP2, DOCK8, FAM229A, RREB1, DNHD1, CCNL1,
TEC, FMNL1, NFE2, NPIPB2, AGO4, NUTM2G, PEAK3, ARRDC5, PLCB2, SLFNL1, NABP1, BIN2, NDST2, DOCK2, TSSK3, CNTRL, MACROH2A1, IRAK3, TMEM71, NCKAP1L, ZNF169, ADCY7, STAB1, SPDYE2B, CRLF3,
RASGRP4, NPIPB5, NPIPB8, GGA3, NPIPB13, CEACAM4, P2RX1, ZMYM6, CCDC18, FES, LAIR1, GMIP, TEX52, RSKR, EBLN2, CCDC200, PLEK, CLEC12A, ADGRE2, DNAH1, IL17RA, SYNE3, DENND3, SPDYE2, RELT
